PRKD1
Homo sapiens, Harmonizome dataset KEA Substrates of Kinases

protein kinase D1. PRKD1 is a serine/threonine kinase that regulates a variety of cellular functions, including membrane receptor signaling, transport at the Golgi, protection from oxidative stress at the mitochondria, gene transcription, and regulation of cell shape, motility, and adhesion (summary by Eiseler et al., 2009 [PubMed 19329994]).[supplied by OMIM, Nov 2010] (NCBI Entrez Gene Database, 5587)

Link: http://www.ncbi.nlm.nih.gov/gene/5587
Set type: kinase
Association: substrate-kinase associations from low-throughput or high-throughput phosphoproteomics data
Measurement: association by data aggregation

Genes (45):
- PPP1R14A (protein phosphatase 1 regulatory inhibitor subunit 14A)
- JUN (Jun proto-oncogene, AP-1 transcription factor subunit)
- HDAC5 (histone deacetylase 5)
- EPAS1 (endothelial PAS domain protein 1)
- SPHK2 (sphingosine kinase 2)
- MBP (myelin basic protein)
- PRKD1 (protein kinase D1)
- ABL1 (ABL proto-oncogene 1, non-receptor tyrosine kinase)
- DLC1 (DLC1 Rho GTPase activating protein)
- AKT1 (AKT serine/threonine kinase 1)
- CERT1 (ceramide transporter 1)
- MARK2 (microtubule affinity regulating kinase 2)
- TCAP (titin-cap)
- SNAI1 (snail family transcriptional repressor 1)
- OSBP (oxysterol binding protein)
- KIDINS220 (kinase D interacting substrate 220)
- SRC (SRC proto-oncogene, non-receptor tyrosine kinase)
- MYBPC3 (myosin binding protein C3)
- RABEP1 (rabaptin, RAB GTPase binding effector protein 1)
- TLR5 (toll like receptor 5)
- TNNI3 (troponin I3, cardiac type)
- ARFIP1 (ARF interacting protein 1)
- CACNA1C (calcium voltage-gated channel subunit alpha1 C)
- PTRH2 (peptidyl-tRNA hydrolase 2)
- CTNNB1 (catenin beta 1)
- BAD (BCL2 associated agonist of cell death)
- SSH1 (slingshot protein phosphatase 1)
- PIP4K2A (phosphatidylinositol-5-phosphate 4-kinase type 2 alpha)
- HSPB1 (heat shock protein family B (small) member 1)
- PIK3R1 (phosphoinositide-3-kinase regulatory subunit 1)
- RIN1 (Ras and Rab interactor 1)
- HDAC7 (histone deacetylase 7)
- CREB1 (cAMP responsive element binding protein 1)
- PLCG1 (phospholipase C gamma 1)
- CTTN (cortactin)
- PRKD2 (protein kinase D2)
- TFAP2A (transcription factor AP-2 alpha)
- MAP4K1 (mitogen-activated protein kinase kinase kinase kinase 1)
- PRKCE (protein kinase C epsilon)
- SYK (spleen associated tyrosine kinase)
- YWHAH (tyrosine 3-monooxygenase/tryptophan 5-monooxygenase activation protein eta)
- PI4KB (phosphatidylinositol 4-kinase beta)
- TLR4 (toll like receptor 4)
- AHCYL1 (adenosylhomocysteinase like 1)
- CFL1 (cofilin 1)
